GO term: positive regulation of intestinal cholesterol absorption
Species: Canis lupus familiaris
Database: Gene Ontology annotations
Description: Any process that activates or increases the frequency, rate or extent of uptake of cholesterol into the blood by absorption from the intestine.
Identifier: GO:0045797
Synonyms: up regulation of cholesterol absorption; up-regulation of cholesterol absorption; upregulation of cholesterol absorption
Parent terms: is a regulation of intestinal cholesterol absorption; is a positive regulation of intestinal lipid absorption
Regulates: positively regulates intestinal cholesterol absorption
Aspect: biological process
Evidence codes: IEA electronic annotation

Genes annotated directly (3):
- ENPP7 (ectonucleotide pyrophosphatase/phosphodiesterase 7): involved in, IEA
- LPCAT3 (lysophosphatidylcholine acyltransferase 3): involved in, IEA
- SOAT2 (sterol O-acyltransferase 2): involved in, IEA
